Organism: Aspergillus nidulans FGSC A4
Source: Gene Ontology annotations
Aspect: biological process
Evidence codes: IBA biological aspect of ancestor

Genes annotated directly (2):
- ANIA_00837 (putative gelsolin repeat protein): involved in, IBA
- ANIA_01306 (gelsolin family protein): involved in, IBA

Further genes annotated to more specific terms (8):
ANIA_00140, ANIA_00306, ANIA_02317, ANIA_07289, ANIA_08698, ANIA_10942, capA, pfy1

GO term: actin polymerization or depolymerization
Assembly or disassembly of actin filaments by the addition or removal of actin monomers from a filament.
Identifier: GO:0008154
Parent terms: is a actin filament organization
Child terms with annotated genes: actin filament polymerization (4); actin filament depolymerization (4)
